# aerobic respiration (GO:0009060)

Organism: Mus musculus
Source: miEAA, GO Annotations indirect mature

microRNAs (36):
- mmu-miR-466q
- mmu-miR-297b-3p
- mmu-miR-466e-3p
- mmu-miR-129-5p
- mmu-miR-136-5p
- mmu-let-7b-5p
- mmu-miR-329-3p
- mmu-miR-669c-3p
- mmu-miR-3064-5p
- mmu-miR-345-5p
- mmu-miR-3085-3p
- mmu-miR-466m-3p
- mmu-miR-466f-3p
- mmu-miR-423-3p
- mmu-miR-541-5p
- mmu-miR-149-5p
- mmu-miR-466d-3p
- mmu-miR-743a-3p
- mmu-miR-5125
- mmu-miR-466i-3p
- mmu-miR-3110-5p
- mmu-miR-301b-3p
- mmu-miR-935
- mmu-miR-3470b
- mmu-miR-124-3p
- mmu-miR-466o-3p
- mmu-miR-340-5p
- mmu-miR-653-5p
- mmu-miR-466a-3p
- mmu-miR-3113-5p
- mmu-miR-669f-3p
- mmu-miR-1896
- mmu-miR-467f
- mmu-miR-3087-3p
- mmu-miR-467g
- mmu-miR-362-3p
